Relations of Homo sapiens STX8 in curated interaction databases, through Pathway Commons

STX8 interacts with ACVR1 (BIND/HPRD) [PMID 15761153]; AMIGO1 (IntAct/BioGRID) [PMID 32296183]; ANKFY1 (BioGRID) [PMID 34079125]; ANKRD27 (DIP) [PMID 23104059]; AP1S2 (IntAct/BioGRID) [PMID 28514442, 33961781]; AP2M1 (IntAct/BioGRID) [PMID 26186194, 28514442, 33961781]; AQP2 (BioGRID) [PMID 28931009]; ASGR2 (IntAct/BioGRID) [PMID 32296183]; ASPH (IntAct/BioGRID) [PMID 28514442, 33961781]; ATG16L1 (BioGRID) [PMID 37689310]; ATG9A (BioGRID) [PMID 34369648]; ATP6V1A (IntAct) [PMID 21674799]; ATP6V1B1 (BioGRID) [PMID 21674799]; B3GAT1 (BioGRID) [PMID 34079125]; BCL2L13 (IntAct/BioGRID) [PMID 32296183]; BET1 (BioGRID) [PMID 33961781]; BIK (IntAct/BioGRID) [PMID 32296183]; BNIP1 (BioGRID) [PMID 33961781]; BSND (IntAct/BioGRID) [PMID 32296183]; CALM1 (BioGRID) [PMID 15840729]; CALM2 (BioGRID) [PMID 15840729]; CALM3 (BioGRID) [PMID 15840729]; CD300E (IntAct/BioGRID) [PMID 32296183]; CD79A (IntAct/BioGRID) [PMID 32296183]; CDC42 (BioGRID) [PMID 31871319].
STX8 interacts with CENPM (BioGRID) [PMID 33961781]; CENPQ (BioGRID) [PMID 33961781]; CEP164 (IntAct/BioGRID) [PMID 26638075]; CEP170 (IntAct/BioGRID) [PMID 26186194, 28514442]; CEP170P1 (BioGRID) [PMID 33961781]; CERS4 (IntAct/BioGRID) [PMID 32296183]; CFTR (IntAct) [PMID 36012204]; CLDN9 (IntAct/BioGRID) [PMID 32296183]; CLEC12A (IntAct/BioGRID) [PMID 26186194, 28514442, 33961781]; CLEC4E (BioGRID) [PMID 34709727]; CLINT1 (IntAct/DIP/BioGRID) [PMID 18033301, 28514442, 33961781]; CLN8 (BioGRID) [PMID 23142642]; CLTA (BioGRID) [PMID 35271311]; COPA (HPRD) [PMID 12388752]; CPLX4 (IntAct/BioGRID) [PMID 32296183]; CREB3 (IntAct/BioGRID/HPRD) [PMID 16189514, 21516116, 31515488]; CREB3L1 (IntAct/BioGRID) [PMID 32296183]; CRYAA (BioGRID) [PMID 33961781]; CX3CL1 (BioGRID) [PMID 33961781]; DDX39A (BioGRID) [PMID 32393512]; DERL1 (BioGRID) [PMID 34079125]; DHRS9 (IntAct/BioGRID) [PMID 32296183]; DNAJC25 (BioGRID) [PMID 33957083]; DPP4 (BioGRID) [PMID 34709727]; DPPA3 (BioGRID) [PMID 33961781].
STX8 interacts with DTNBP1 (IntAct/BioGRID) [PMID 26186194, 28514442, 33961781]; EBP (IntAct/BioGRID) [PMID 32296183]; EIF2B5 (BioGRID) [PMID 33961781]; ERGIC3 (IntAct/BioGRID) [PMID 32296183]; ERRFI1 (BioGRID) [PMID 20351267]; FAM174A (IntAct/BioGRID) [PMID 32296183]; FAM209A (IntAct/BioGRID) [PMID 32296183]; FAM9C (BioGRID) [PMID 33961781]; FFAR2 (IntAct/BioGRID) [PMID 32296183]; FKBP7 (IntAct/BioGRID) [PMID 32296183]; FNDC9 (IntAct/BioGRID) [PMID 32296183]; FUT8 (BioGRID) [PMID 33961781]; GDPD5 (IntAct/BioGRID) [PMID 28514442, 33961781]; GJA8 (IntAct/BioGRID) [PMID 32296183]; GJB1 (IntAct/BioGRID) [PMID 32296183]; GJD3 (BioGRID) [PMID 34079125]; GNA13 (BioGRID) [PMID 33961781]; GNB2 (BioGRID) [PMID 33961781]; GORAB (IntAct/BioGRID) [PMID 32296183]; GOSR1 (BioGRID) [PMID 33961781]; GOSR2 (BioGRID) [PMID 33961781]; GPR151 (IntAct/BioGRID) [PMID 32296183]; GPR152 (IntAct/BioGRID) [PMID 32296183]; GPR156 (IntAct/BioGRID) [PMID 28514442, 33961781]; GPR42 (IntAct/BioGRID) [PMID 32296183].
STX8 interacts with GPX8 (IntAct/BioGRID) [PMID 32296183]; HECTD3 (BioGRID) [PMID 18821010]; HRAS (IntAct) [PMID 30194290]; HSCB (IntAct) [PMID 24606901]; HSD17B11 (BioGRID) [PMID 34079125]; HSD3B7 (BioGRID) [PMID 34079125]; IFITM1 (BioGRID) [PMID 34709727]; IFITM3 (BioGRID) [PMID 34709727]; IPPK (IntAct/BioGRID) [PMID 28514442, 33961781]; JAGN1 (IntAct/BioGRID) [PMID 32296183]; JSRP1 (IntAct/BioGRID) [PMID 32296183]; KCNMB1 (IntAct/BioGRID) [PMID 32296183]; KRAS (IntAct/BioGRID) [PMID 30194290]; LAMP1 (BioGRID) [PMID 35271311]; LAMP2 (BioGRID) [PMID 34079125]; LAMP3 (BioGRID) [PMID 34079125]; LAMTOR1 (BioGRID) [PMID 34079125]; LMNA (BioGRID) [PMID 24623722]; LPAR1 (IntAct/BioGRID) [PMID 26186194, 28514442, 33961781]; LRRC59 (BioGRID) [PMID 34079125]; MAP7D2 (IntAct/BioGRID) [PMID 28514442, 33961781]; MBOAT7 (BioGRID) [PMID 33961781]; MCEE (IntAct/BioGRID) [PMID 32296183]; MCL1 (IntAct/BioGRID) [PMID 32296183]; MDFI (BioGRID) [PMID 33961781].
STX8 interacts with MED21 (IntAct/BioGRID) [PMID 28514442, 33961781]; MED28 (BioGRID) [PMID 33961781]; MED9 (BioGRID) [PMID 33961781]; MFF (IntAct/BioGRID) [PMID 32296183]; MGST2 (IntAct/BioGRID) [PMID 32296183]; MGST3 (IntAct/BioGRID) [PMID 32296183]; MMGT1 (IntAct/BioGRID) [PMID 32296183]; MS4A3 (IntAct/BioGRID) [PMID 32296183]; MTERF3 (IntAct/BioGRID) [PMID 32296183]; NAPA (IntAct/BioGRID/HPRD) [PMID 10683148, 30833792, 33961781, 35271311]; NAPG (IntAct/BioGRID/HPRD) [PMID 10683148, 26186194, 28514442, 33961781]; NCR3LG1 (IntAct/BioGRID) [PMID 32296183]; NDUFAF1 (IntAct/BioGRID) [PMID 32296183]; NDUFAF2 (IntAct/BioGRID) [PMID 32296183]; NOC4L (BioGRID) [PMID 33961781]; NOP14 (BioGRID) [PMID 33961781]; NPC1 (BioGRID) [PMID 33144569]; NRAS (IntAct) [PMID 30194290]; NSF (IntAct/BioGRID/HPRD) [PMID 10683148, 20562859, 35271311]; OCRL (IntAct) [PMID 25107275]; OTULINL (BioGRID) [PMID 31056421]; PBXIP1 (BioGRID) [PMID 33961781]; PEX12 (IntAct/BioGRID) [PMID 32296183]; PLEKHM1 (IntAct/BioGRID) [PMID 33452816]; PLPP4 (BioGRID) [PMID 33961781].
STX8 interacts with PSCA (BioGRID) [PMID 32296183]; PTP4A2 (BioGRID) [PMID 36300783]; PTPN14 (IntAct) [PMID 22898364]; PTPN9 (BioGRID) [PMID 33112705]; PTTG1IP (BioGRID) [PMID 35271311]; RAB4A (BioGRID) [PMID 34079125, 37232246]; RAB5A (BioGRID) [PMID 34079125]; RAB5C (BioGRID) [PMID 34079125]; RAB7A (BioGRID) [PMID 34432599]; RAB9A (IntAct/BioGRID) [PMID 29568061, 34079125]; RAC2 (BioGRID) [PMID 31871319]; RAC3 (BioGRID) [PMID 31871319]; RAF1 (BioGRID) [PMID 36244648]; RETREG3 (IntAct/BioGRID) [PMID 32296183]; RFFL (BioGRID) [PMID 30659120]; RHOA (BioGRID) [PMID 31871319]; RHOB (BioGRID) [PMID 34079125]; RHOC (BioGRID) [PMID 31871319]; RHOG (BioGRID) [PMID 31871319]; RHOJ (BioGRID) [PMID 31871319]; RHOQ (BioGRID) [PMID 31871319]; RHOU (BioGRID) [PMID 31871319]; RIPK3 (HPRD) [PMID 16169070]; RNASEK (IntAct/BioGRID) [PMID 32296183]; RNF4 (BioGRID) [PMID 29180619].
STX8 interacts with RP2 (BioGRID) [PMID 33961781]; SAAL1 (BioGRID) [PMID 33961781]; SAR1A (IntAct/BioGRID) [PMID 32296183]; SCAMP5 (IntAct) [PMID 19234194]; SCFD1 (BioGRID) [PMID 33961781, 35271311]; SCGN (BioGRID) [PMID 33961781]; SCN3B (IntAct/BioGRID) [PMID 32296183]; SEC22B (IntAct/BioGRID) [PMID 28514442, 33961781]; SEC61B (BioGRID) [PMID 32788342, 34079125]; SEC62 (BioGRID) [PMID 34079125]; SGPL1 (IntAct/BioGRID) [PMID 32296183]; SLC10A6 (IntAct/BioGRID) [PMID 32296183]; SLC18A1 (IntAct/BioGRID) [PMID 32296183]; SLC22A2 (BioGRID) [PMID 31318583]; SLC30A4 (BioGRID) [PMID 33961781]; SNAP29 (BioGRID) [PMID 33961781, 35271311]; SNAP47 (BioGRID) [PMID 33961781]; SRPRB (IntAct/BioGRID) [PMID 26186194, 28514442, 33961781, 35271311]; SSMEM1 (IntAct/BioGRID) [PMID 32296183]; STAMBPL1 (IntAct/BioGRID) [PMID 28514442, 33961781]; STAR (IntAct/BioGRID) [PMID 32296183]; STMN4 (IntAct/BioGRID) [PMID 32296183]; STX10 (BioGRID) [PMID 33961781]; STX11 (IntAct/BioGRID) [PMID 28514442, 33961781]; STX12 (IntAct/BioGRID) [PMID 26186194, 28514442, 33961781, 35271311].
STX8 interacts with STX18 (IntAct/BioGRID) [PMID 26186194, 28514442, 33961781]; STX1A (IntAct/BioGRID/HPRD) [PMID 11101518, 32296183]; STX2 (IntAct/BioGRID) [PMID 32296183]; STX3 (IntAct/BioGRID) [PMID 26186194, 28514442, 33961781]; STX4 (IntAct/BioGRID) [PMID 25416956, 32296183, 33961781]; STX5 (IntAct/BioGRID) [PMID 32296183, 33961781]; STX6 (IntAct/BioGRID) [PMID 26186194, 28514442, 33961781]; STX7 (IntAct/DIP/BioGRID/HPRD) [PMID 11101518, 11278762, 12175335, 18033301, 23104059, 26186194 and 4 more]; STXBP5 (BioGRID) [PMID 33961781]; STXBP6 (IntAct/BioGRID) [PMID 28514442, 33961781]; TAF1 (BIND) [PMID 12808131]; TFRC (BioGRID) [PMID 34709727]; TGFBR1 (BIND/HPRD) [PMID 15761153]; TGOLN2 (IntAct/BioGRID) [PMID 29568061]; TMED8 (IntAct/BioGRID) [PMID 32296183]; TMEM14B (IntAct/BioGRID) [PMID 32296183]; TMEM17 (IntAct/BioGRID) [PMID 26638075]; TMEM171 (IntAct/BioGRID) [PMID 26186194, 28514442, 33961781]; TMEM179B (IntAct/BioGRID) [PMID 32296183]; TMEM192 (BioGRID) [PMID 33961781]; TMEM205 (IntAct/BioGRID) [PMID 32296183]; TMEM216 (IntAct/BioGRID) [PMID 26638075]; TMEM237 (IntAct/BioGRID) [PMID 32296183]; TMEM59 (BioGRID) [PMID 33961781]; TMEM63C (BioGRID) [PMID 33961781].
STX8 interacts with TMEM74 (BioGRID) [PMID 33961781]; TMEM86B (IntAct/BioGRID) [PMID 32296183]; TMEM98 (BioGRID) [PMID 33961781]; TMPPE (IntAct/BioGRID) [PMID 32296183]; TMPRSS11B (BioGRID) [PMID 34709727]; TMPRSS2 (IntAct/BioGRID) [PMID 32296183, 34709727]; TMPRSS4 (BioGRID) [PMID 34709727]; TMT1A (BioGRID) [PMID 34079125]; TRDN (IntAct/BioGRID) [PMID 28514442, 33961781]; TSPAN12 (IntAct/BioGRID) [PMID 32296183]; UGT8 (BioGRID) [PMID 33961781]; USE1 (BioGRID) [PMID 33961781]; VAMP2 (BioGRID/HPRD) [PMID 11278762, 33961781]; VAMP3 (IntAct/BioGRID/HPRD) [PMID 11278762, 19557002, 33961781, 35271311]; VAMP4 (IntAct/BioGRID) [PMID 19557002, 28514442, 33961781, 35271311]; VAMP5 (IntAct/BioGRID) [PMID 30833792, 32296183, 33961781]; VAMP7 (IntAct/BioGRID/HPRD) [PMID 11278762, 19557002, 33112705, 33961781]; VAMP8 (IntAct/DIP/BioGRID/HPRD) [PMID 11101518, 11278762, 18033301, 19557002, 23104059, 33961781 and 1 more]; VPS11 (BIND/HPRD) [PMID 14623309]; VPS18 (BIND/HPRD) [PMID 14623309]; VPS45 (BioGRID) [PMID 33961781]; VTI1A (BioGRID) [PMID 11101518, 33961781, 35271311]; VTI1B (IntAct/BioGRID/HPRD) [PMID 10683148, 11278762, 16189514, 21516116, 26186194, 28514442 and 4 more]; WDR91 (IntAct) [PMID 16169070]; YKT6 (BioGRID) [PMID 33961781].
STX8 interacts with ZMPSTE24 (BioGRID) [PMID 33961781, 35271311]; ZRANB1 (BioGRID) [PMID 35944360].